Coronaviridae Infections
Rattus norvegicus, Rat Genome Database disease ontology annotations

Virus diseases caused by CORONAVIRIDAE.

Identifier: DOID:9001645
Synonyms: Coronaviridae Infection; Coronaviridae infectious disease; CORONAVIRUS 229E SUSCEPTIBILITY; CVS; HCVS; HUMAN CORONAVIRUS SENSITIVITY
Parent terms: is a Nidovirales Infections
Child terms with annotated genes: Coronavirus infectious disease (1033)
Further genes annotated only to more specific terms: 1033
Evidence codes: ISO sequence orthology

Genes annotated directly (1):
- Klrk1 (killer cell lectin like receptor K1): ISO PMID:18094157
